Organism: Rattus norvegicus
Source: Gene Ontology annotations
Aspect: cellular component
Evidence codes: IDA direct assay

Genes annotated directly (1):
- Vamp2 (vesicle-associated membrane protein 2): located in, IDA PMID:23663838

GO term: synaptic vesicle protein transport vesicle
A cytoplasmic vesicle composed of both tubulovesicular and clear core vesicles that transport synaptic vesicle-associated proteins. Proteins carried by synaptic vesicle protein transport vesicles (STVs) include synaptophysin, synapsin Ia, synaptotagmin and synaptobrevin/vesicle-associated membrane protein 2 (VAMP2). STVs are packaged via the trans-Golgi network before being transported through the axon.
Identifier: GO:0097547
Synonyms: STV
Parent terms: is a cytoplasmic vesicle
